Organism: Schizosaccharomyces pombe
Source: PomBase single-locus phenotype annotations

Genes whose perturbation gives this phenotype (1):
- aph1 (bis(5'-nucleosidyl)-tetraphosphatase): aph1+ (wild_type, Overexpression, Enzyme assay data) PMID:8554540

Phenotype: increased bis(5'-nucleosyl)-tetraphosphatase (asymmetrical) activity
A molecular function phenotype in which the observed rate of bis(5'-nucleosyl)-tetraphosphatase (asymmetrical) activity is increased.
Identifier: FYPO:0004645
Parent terms: is a increased catalytic activity; is a abnormal bis(5'-nucleosyl)-tetraphosphatase (asymmetrical) activity
